glial limiting end-foot
Macaca mulatta, Gene Ontology annotations

Terminal process of astrocyte that extends to the surface of the central nervous system. Together, glial limiting end-feet form the glial limiting membrane or glia limitans.

Identifier: GO:0097451
Synonyms: glial limiting endfoot
Parent terms: is a astrocyte end-foot
Aspect: cellular component
Evidence codes: IEA electronic annotation; ISS sequence or structural similarity

Genes annotated directly (1):
- ADGRG1 (adhesion G protein-coupled receptor G1): located in, IEA; ISS
